Respiration Disorders
Homo sapiens, Enrichr library PhenGenI Association 2021

Set type: genes mapped to variants associated with a trait
Resource: https://www.ncbi.nlm.nih.gov/gap/phegeni

Genes (19):
- ADH5P2 (ADH5 pseudogene 2)
- ATP10B (ATPase phospholipid transporting 10B (putative))
- ATP6V1G1P7 (ATPase H+ transporting V1 subunit G1 pseudogene 7)
- DOCK4 (dedicator of cytokinesis 4)
- FABP5P10 (fatty acid binding protein 5 pseudogene 10)
- FANCL (FA complementation group L)
- FERD3L (Fer3 like bHLH transcription factor)
- GABRB2 (gamma-aminobutyric acid type A receptor subunit beta2)
- GRM7 (glutamate metabotropic receptor 7)
- HMGB1P18 (high mobility group box 1 pseudogene 18)
- MTND5P30 (MT-ND5 pseudogene 30)
- NR4A2 (nuclear receptor subfamily 4 group A member 2)
- POLR1F (RNA polymerase I subunit F)
- RASSF8 (Ras association domain family member 8)
- RND3 (Rho family GTPase 3)
- RPL7P45 (ribosomal protein L7 pseudogene 45)
- RRAS2 (RAS related 2)
- TANC2 (tetratricopeptide repeat, ankyrin repeat and coiled-coil containing 2)
- VRK2 (VRK serine/threonine kinase 2)
